mitochondrial small ribosomal subunit assembly
Drosophila melanogaster, Gene Ontology annotations

The aggregation, arrangement and bonding together of a set of components to form a mitochondrial small ribosomal subunit.

Identifier: GO:0180026
Parent terms: is a ribosomal small subunit assembly; part of mitochondrial ribosome assembly
Aspect: biological process
Evidence codes: IBA biological aspect of ancestor; ISS sequence or structural similarity

Genes annotated directly (1):
- CG10914 (uncharacterized protein): involved in, ISS; IBA

Genes annotated directly: involved in, ISS (7):
beg, CG13126, CG14683, CG15916, CG3862, CG7488, mtTFB1
